Organism: Xenopus laevis
Source: Alliance of Genome Resources disease annotations
Evidence codes: IEA electronic annotation

Associated genes (2):
- sag.L (S-antigen visual arrestin L homeolog): implicated via orthology, IEA based on SAG (Hsa)
- sag.S (S-antigen visual arrestin S homeolog): implicated via orthology, IEA based on SAG (Hsa)

Disease: retinitis pigmentosa 47
A retinitis pigmentosa that has material basis in mutation in the SAG gene on chromosome 2q37.
Identifier: DOID:0110369
Synonyms: RP47
Parent terms: is a retinitis pigmentosa
